UXT (Homo sapiens): relations recorded in curated interaction databases

UXT interacts with APP (BioGRID) [PMID 21832049]; AR (BioGRID/HPRD) [PMID 11854421, 21730289, 23961993]; ASB6 (BioGRID) [PMID 33961781]; ASB7 (IntAct/BioGRID) [PMID 28514442, 33961781]; C10orf53 (BioGRID) [PMID 33961781]; CEP104 (IntAct/BioGRID) [PMID 26638075]; CRCP (BioGRID) [PMID 24981860]; DCAF15 (BioGRID) [PMID 31452512]; DNAAF10 (IntAct/BioGRID) [PMID 24981860, 28514442, 28561026, 31738558, 33961781]; DYNC2I2 (BioGRID) [PMID 33961781]; DYNLT1 (IntAct/BioGRID) [PMID 32296183]; E2F1 (BIND) [PMID 12629508]; E2F4 (BIND) [PMID 12629508]; ESR1 (IntAct) [PMID 28106301]; FBXO7 (BioGRID) [PMID 27503909, 33010352]; GLE1 (BioGRID) [PMID 14645504]; GPN1 (BioGRID) [PMID 33961781]; GPN3 (IntAct/BioGRID) [PMID 28514442, 33961781]; HNF4A (BIND) [PMID 14988562]; IQCF2 (BioGRID) [PMID 33961781]; KRT31 (IntAct/BioGRID) [PMID 25416956, 32296183]; KRT40 (IntAct/BioGRID) [PMID 25416956]; KRTAP1-3 (IntAct/BioGRID) [PMID 32296183]; KRTAP10-7 (IntAct/BioGRID) [PMID 25416956]; KRTAP10-8 (IntAct/BioGRID) [PMID 25416956, 32296183].
UXT interacts with KRTAP12-3 (IntAct/BioGRID) [PMID 32296183]; KRTAP5-7 (IntAct/BioGRID) [PMID 32296183]; KRTAP5-9 (IntAct/BioGRID) [PMID 32296183]; LIMK1 (IntAct/BioGRID) [PMID 26496610]; LOX (IntAct) [PMID 28106301]; LRPPRC (BioGRID/HPRD) [PMID 11827465]; LSM1 (BIND/IntAct/BioGRID/HPRD) [PMID 15231747]; MACROD1 (IntAct/BioGRID) [PMID 21483817]; MAP3K3 (IntAct) [PMID 14743216]; MAX (BIND) [PMID 12808131]; MCPH1 (BioGRID) [PMID 29150431]; MECOM (IntAct) [PMID 17635584]; MED21 (BioGRID) [PMID 24981860]; MED4 (BioGRID) [PMID 24981860]; MKS1 (IntAct/BioGRID) [PMID 26638075]; MPP1 (IntAct/BioGRID) [PMID 32296183]; MST1R (IntAct/BioGRID) [PMID 35384245]; MYC (BIND) [PMID 12808131]; MYZAP (BioGRID) [PMID 24981860]; NBPF19 (BioGRID) [PMID 32296183]; NCK1 (IntAct/BioGRID) [PMID 26496610]; NEK8 (IntAct/BioGRID) [PMID 26638075]; NOTCH2NLA (IntAct/BioGRID) [PMID 25416956, 31515488, 32296183]; NOTCH2NLC (IntAct) [PMID 32296183]; NPHP1 (IntAct/BioGRID) [PMID 26638075].
UXT interacts with NSUN5P1 (BioGRID) [PMID 33961781]; OFCC1 (BioGRID) [PMID 33961781]; OFD1 (IntAct/BioGRID) [PMID 26638075]; PAK5 (IntAct/BioGRID) [PMID 25416956, 31515488]; PDRG1 (IntAct/BioGRID) [PMID 24981860, 28514442, 31738558, 33961781]; PFDN2 (IntAct/BioGRID) [PMID 14615539, 24981860, 25036637, 28514442, 31738558, 33961781]; PFDN4 (BioGRID) [PMID 14615539]; PFDN5 (IntAct) [PMID 25036637]; PFDN6 (IntAct/BioGRID) [PMID 24981860, 28514442, 31738558, 33961781, 35271311]; PIH1D1 (IntAct/BioGRID) [PMID 24981860, 26186194, 28514442, 31738558, 33961781]; POLR1A (IntAct/BioGRID) [PMID 24981860, 28514442, 33961781]; POLR1B (BioGRID) [PMID 24981860]; POLR1C (BioGRID) [PMID 24981860]; POLR1D (BioGRID) [PMID 24981860, 33961781, 35271311]; POLR1E (BioGRID) [PMID 24981860]; POLR1G (BioGRID) [PMID 24981860]; POLR1H (BioGRID) [PMID 24981860]; POLR2A (IntAct/BioGRID) [PMID 24981860, 28514442, 33961781, 35271311]; POLR2B (BioGRID) [PMID 24981860, 35271311]; POLR2C (BioGRID) [PMID 24981860]; POLR2D (BioGRID) [PMID 24981860]; POLR2E (IntAct/BioGRID) [PMID 14615539, 24981860, 28514442, 31738558, 33961781, 35271311]; POLR2F (BioGRID) [PMID 24981860]; POLR2G (BioGRID) [PMID 24981860]; POLR2H (BioGRID) [PMID 24981860, 35271311].
UXT interacts with POLR2I (IntAct/BioGRID) [PMID 24981860, 28514442]; POLR2J (BioGRID) [PMID 24981860, 33961781]; POLR2K (BioGRID) [PMID 24981860, 35271311]; POLR2L (BioGRID) [PMID 24981860, 33961781]; POLR2M (BioGRID) [PMID 24981860]; POLR3A (IntAct/BioGRID) [PMID 24981860, 28514442, 33961781]; POLR3B (IntAct/BioGRID) [PMID 24981860, 28514442, 33961781, 35271311]; POLR3D (IntAct/BioGRID) [PMID 24981860, 28514442, 33961781]; POLR3E (IntAct/BioGRID) [PMID 24981860, 28514442, 33961781]; POLR3H (BioGRID) [PMID 24981860]; POLR3K (BioGRID) [PMID 24981860, 33961781]; PPP1CA (IntAct/BioGRID) [PMID 26186194, 27173435, 27880917, 28330616, 28514442, 29669786 and 1 more]; PPP1CB (IntAct/BioGRID) [PMID 27173435]; PPP1CC (IntAct/BioGRID) [PMID 26186194, 27880917, 28330616, 28514442, 33961781]; PPP1R7 (IntAct/BioGRID) [PMID 27173435]; PRPF8 (BioGRID) [PMID 28515276]; PTGES3 (BioGRID) [PMID 35271311]; RB1 (BIND) [PMID 12629508]; RBL2 (BIND) [PMID 12629508]; RCAN1 (HPRD) [PMID 15264020]; RELA (IntAct) [PMID 17620405]; RFPL2 (BioGRID) [PMID 33961781]; RPAP2 (IntAct/BioGRID) [PMID 17643375, 24981860, 28514442, 33961781, 35271311]; RPAP3 (IntAct/BioGRID) [PMID 17643375, 19450687, 24981860, 25036637, 28514442, 31738558 and 1 more]; RPRD1A (BioGRID) [PMID 24981860].
UXT interacts with RPRD1B (BioGRID) [PMID 24981860]; RPRD2 (BioGRID) [PMID 24981860]; RUNX1 (BioGRID) [PMID 17635584]; RUVBL1 (IntAct/BioGRID) [PMID 14615539, 28514442, 31738558, 33961781]; RUVBL2 (IntAct/BioGRID) [PMID 14615539, 17643375, 28514442, 31738558, 33961781, 35271311]; SARM1 (IntAct) [PMID 24021647]; SCP2 (BioGRID) [PMID 26186194]; SIAH1 (IntAct/BioGRID) [PMID 25416956]; SKAP1 (BioGRID) [PMID 26186194, 33961781]; SKP2 (BIND) [PMID 14615539]; SLC30A9 (HPRD) [PMID 12762840]; SMURF2 (IntAct) [PMID 18157088]; SQSTM1 (BioGRID) [PMID 33782410]; SUPT6H (IntAct/BioGRID) [PMID 28514442, 33961781]; SVIL (BioGRID) [PMID 20309963]; TAF1 (BIND) [PMID 12808131]; TBC1D32 (BioGRID) [PMID 32060556]; TFAP2C (IntAct) [PMID 24835590]; TPTE (BioGRID) [PMID 27432908]; TRAF1 (BioGRID) [PMID 33961781]; TRIM55 (BioGRID) [PMID 18157088]; TRIM63 (IntAct/BioGRID) [PMID 18157088]; TRPS1 (IntAct/BioGRID) [PMID 28514442, 33961781]; TXNIP (BioGRID) [PMID 31669268]; UBB (IntAct/BioGRID) [PMID 28514442, 33961781].
UXT interacts with URI1 (BIND/IntAct/BioGRID) [PMID 14615539, 21730289, 24981860, 27780869, 28514442, 31738558 and 1 more]; VHL (BioGRID) [PMID 23961993]; WDR90 (BioGRID) [PMID 33961781]; WWP2 (BioGRID) [PMID 31048545]; YTHDC1 (IntAct/BioGRID) [PMID 30021884].
UXT is in a complex with PDRG1 (IntAct) [PMID 14681455, 31738558]; PFDN2 (IntAct) [PMID 14681455, 31738558]; PFDN6 (IntAct) [PMID 14681455, 31738558]; URI1 (IntAct) [PMID 14681455, 31738558].